Organism: Homo sapiens
Source: ChEA3, Enrichr query co-occurrence library
Content: the 300 genes that most often appear with the factor in gene lists submitted for enrichment analysis

Co-occurring genes (297):
IRX1, IRX3, IRX5, SOX9, EGR1, GATA3, PTP4A3, HOOK2, FOS, EBF3, BHLHE40, SOX2, AURKB, MEIS1, IGFBP3, IGFBP2, SFRP1, PXDN, MEIS2, PDGFRA, FOXC1, LRIG1, TINAGL1, DLEC1, TFAP2A,
FGFR2, IGFBP5, FZR1, SFRP2, SLIT2, SIX1, CYP1B1, NR2F2, MAFB, CXXC1, EFNB2, COL4A2, LPAR1, FOXA1, SERPINB8, COL1A1, EPHA4, SERPINE2, BMP7, ZIC2, CCN2, PCDH7, CCND1, ID3, EBF1,
TNC, RGMA, NFIB, STC2, ID4, OTX2, DUSP12, NCOA3, GJA1, EFEMP1, DDR2, EPCAM, FZD7, FST, DDIT4, SOX11, SHISA2, FZD9, TGFBI, KIT, MN1, GADD45G, ID1, ZIC1, BCL11A,
DLK1, CKB, MECOM, CELSR1, PCDHB16, TFAP2B, MSX1, WNT5A, ADM, DPYSL2, OSER1, ACKR3, TBX3, SPARC, MRTFA, PERP, TWIST1, PLPPR3, FLRT2, TFAP2C, THBS1, COL4A1, UNC5B, IRX4, EBF2,
KLF4, ESRRG, HOXB2, CDKN1A, INHBB, VCAN, CCN1, CXCL12, TXNIP, PITX2, MYC, CBLN1, LGALSL, ZFHX3, DLL1, TCF7L2, CXCR4, CADM1, EGR2, ATF3, CDH11, EDNRB, COL5A1, HOOK1, MLF2,
PDZRN3, HTRA1, SMIM29, VSIG2, HSPB1, SGK1, CLDN3, APOE, CEBPA, SMOC1, ETV5, BMP2, CACNA1A, BCL11B, GATD3, GDF15, NDRG1, PHLDA1, LRATD2, EN1, BTG2, IGFBP4, HSPB8, TIMP3, NR2F1,
LEF1, TOX3, PXMP2, ID2, POLR2D, CAMK2N1, CGNL1, GBX2, RPRM, CITED2, LAMC2, CASZ1, CHEK2, FLRT3, RGS16, DUSP6, ENPP2, TGFBR3, LHX2, MAL2, SHOX2, SEMA6A, PROX1, LHX1, ANO1,
STMN2, MT2A, GSN, SLC6A2, NR4A1, JUN, ATP1B1, CDH15, TNFRSF12A, KRT19, DSP, NRN1, CXCL14, ANXA1, FZD2, LGALS3BP, HEY1, CADPS2, TUBB2A, CHD6, LRATD1, NELL2, CDH13, THBS2, FN1,
FOXQ1, FABP5P1, ZIC3, SNAI2, COL5A2, SYT13, NTN1, SDC4, GATA2, CRABP1, INSM1, NPNT, CCND2, CDKN1C, CEBPB, TBX15, ARID4A, DPYSL3, CNTN1, GPC4, PMEPA1, PAX6, CAV1, NFIX, DUSP4,
FOXC2, MSX2, ZFP36L2, SLC2A1, NR4A2, GAS6, BAMBI, GPX3, SULF2, SMOC2, LOXL2, PDGFA, IER3, GFRA1, HHAT, VIM, ERRFI1, SEMA3C, PTN, FRZB, NPTX2, MGST1, IRS2, LPL, TPM1,
GRHL2, LHFPL3, MAF, ENC1, CA2, NEFL, GATA6, NTRK2, EPAS1, WNT4, FGFR3, FOSB, SOX4, ISL1, NEFM, KIF1A, RUNX1T1, RHOU, DNER, PDPN, EOMES, ABTB3, TESC, CRYAB, DCN,
ZIC5, COL3A1, TENT5B, LRIG3, EFNA5, CD44, RASL11B, TACSTD2, ADAMTS1, ONECUT2, FHL2, SOCS2, PBX3, GAD1, GRB10, MEF2C, GAS1, MME, CYP26B1, ANK3, KLF6, PBX1

Transcription factor: IRX2 (iroquois homeobox 2)
